Organism: Danio rerio
Source: FishEnrichr library Phenotype GeneRIF Predicted zscore
Set type: genes predicted for the term from their co-expression with genes already linked to it

Genes (93):
ruvbl2, vrtn, hspb1, chd7, ajuba, sox3, dvl2, id1, pnn, msgn1, gpc4, wnt5b, ryk, rrm2, sall4, foxi1, fzd7b, tdgf1, gar1, rbmx, cyp26a1, nusap1, hdac1, ncapd2, smad5,
akap12b, unga, fgfr1a, vangl2, snw1, smo, pwp2h, elavl1a, sp1, fbl, slc43a1a, metap2b, snai1a, ttk, hcfc1a, sfrp1a, arf5, ssrp1a, smarca4a, cdk2, cnot8, mapk14a, asb11, ephb4b, cdx4,
bmp2b, ezh2, ruvbl1, nipblb, mych, her7, nucleolin, cdt1, cdh1, racgap1, selenoh, rarab, itga5, sae1, dkc1, ror2, ctcf, snu13b, ddx27, wls, ddx39ab, esco2, pou5f3, vox, alcamb,
uhrf1, cdc6, ccnd1, dtl, gspt1l, ncaph, tp53, ctnna1, apela, pard6gb, arf1, aurka, tbx16, rac1a, amotl2a, bms1, etv4, sulf1

Gene set: axis elongation
